Organism: Saccharomyces cerevisiae S288C
Source: Alliance of Genome Resources disease annotations
Evidence codes: IEA electronic annotation

Associated genes (1):
- PTP1 (tyrosine protein phosphatase PTP1): implicated via orthology, IEA based on PTPN22 (Hsa)

Disease: Addison's disease
An adrenal cortical hypofunction that is characterized by insufficient steroid hormone production by the adrenal glands.
Identifier: DOID:13774
Synonyms: Addison disease; Addison disease, chronic adrenal insufficiency; Addisons disease; adrenal aplasia; adrenal hypoplasia; familial hypoadrenocorticism
Parent terms: is a adrenal cortical hypofunction; is a autoimmune disease; is a Adrenal Insufficiency
